Organism: Homo sapiens
Source: miRecords validated targets

Validated targets (2):
- SLC16A1 (solute carrier family 16 member 1): PMID 21646425
- ARPC3 (actin related protein 2/3 complex subunit 3): PMID 21930776

microRNA: mmu-mir-29a
